# nucleoside metabolic process

Organism: Candidozyma auris
Source: Gene Ontology annotations
Aspect: biological process
Evidence codes: IEA electronic annotation

The chemical reactions and pathways involving a nucleoside, a nucleobase linked to either beta-D-ribofuranose (a ribonucleoside) or 2-deoxy-beta-D-ribofuranose, (a deoxyribonucleoside), e.g. adenosine, guanosine, inosine, cytidine, uridine and deoxyadenosine, deoxyguanosine, deoxycytidine and thymidine (= deoxythymidine).

Genes annotated directly: acts upstream of or within, IEA (12):
- B9J08_001684
- CJI97_003933
- CJI97_000019
- CJI97_003150
- B9J08_001098
- CJI97_001508
- CJI97_002422
- CJI97_002433
- CJI97_001833
- CJI97_004261
- CJI97_002346
- CJI97_004194

Further genes annotated to more specific terms (4):
- B9J08_003665
- CJI97_002332
- CJI97_003740
- CJI97_004595

Identifier: GO:0009116
Synonyms: nucleoside metabolism
Parent terms: is a nucleobase-containing small molecule metabolic process; is a carbohydrate derivative metabolic process
Child terms with annotated genes: ribonucleoside metabolic process (4); nucleoside biosynthetic process (2); purine nucleoside metabolic process (4)
